ATP-dependent activity, acting on RNA
Saccharomyces cerevisiae S288C, Gene Ontology annotations

Catalysis of the reaction: ATP + H2O = ADP + phosphate; this reaction requires the presence of RNA, and it drives another reaction.

Identifier: GO:0008186
Synonyms: ATPase activity, acting on RNA; ATPase, acting on RNA; RNA-dependent adenosinetriphosphatase activity; RNA-dependent ATPase activity
Parent terms: is a ATP-dependent activity
Child terms with annotated genes: RNA helicase activity (44); DNA/RNA helicase activity (6)
Aspect: molecular function
Evidence codes: IDA direct assay; IEA electronic annotation; IMP mutant phenotype; NAS non-traceable author statement

Genes annotated directly (12):
- DBP2 (DEAD-box ATP-dependent RNA helicase DBP2): enables, IDA PMID:22679025; IMP PMID:22679025; IEA
- DBP3 (RNA-dependent ATPase DBP3): enables, IDA PMID:18975973; IDA PMID:23153376; IEA
- DBP5 (ATP-dependent RNA helicase DBP5): enables, IDA PMID:19805289
- HAS1 (ATP-dependent RNA helicase HAS1): enables, IDA PMID:15718299
- HCA4 (RNA-dependent ATPase HCA4): enables, IDA PMID:18975973; IDA PMID:23153376
- PRP16 (DEAH-box RNA helicase PRP16): enables, IDA PMID:1825134; IEA
- PRP2 (DEAH-box RNA-dependent ATPase PRP2): enables, IDA PMID:1534753; IEA
- PRP5 (DEAD-box RNA helicase PRP5): enables, IDA PMID:8969184
- ROK1 (RNA-dependent ATPase ROK1): enables, IDA PMID:18975973; IDA PMID:23153376
- RRP3 (RNA-dependent ATPase RRP3): enables, IDA PMID:18975973; IDA PMID:23153376
- TIF1 (translation initiation factor eIF4A): enables, IDA PMID:24471916
- TIF2 (translation initiation factor eIF4A): enables, IDA PMID:24471916

Genes annotated directly: enables, IEA (5):
DBP1, DED1, DHR2, ECM16, PRP43

Complexes and other annotated entities (3):
- Eukaryotic translation initiation factor 4F complex, variant TIF4631: enables, NAS PMID:18606994
- NRD1 snoRNA termination complex: enables, NAS PMID:25650800
- Eukaryotic translation initiation factor 4F complex, variant TIF4632: enables, NAS PMID:18606994

Further genes annotated to more specific terms (30):
- DBP6 (putative ATP-dependent RNA helicase DBP6)
- DBP10 (ATP-dependent RNA helicase DBP10)
- SPB4 (ATP-dependent RNA helicase SPB4)
- DBP8 (ATP-dependent RNA helicase DBP8)
- SUB2 (ATP-dependent RNA helicase SUB2)
- MAK5 (ATP-dependent RNA helicase)
- PFK2 (6-phosphofructokinase subunit beta)
- SEN1 (DNA/RNA helicase SEN1)
- YLR419W (RNA helicase)
- DBP9 (ATP-dependent DNA/RNA helicase)
- DRS1 (putative ATP-dependent RNA helicase)
- EST3 (telomerase subunit EST3)
- MSS116 (ATP-dependent RNA helicase)
- SUV3 (ATP-dependent RNA helicase SUV3)
- MPH1 (3'-5' DNA helicase)
- ECM32 (RNA helicase)
- FAL1 (ATP-dependent RNA helicase FAL1)
- SLH1 (RNA helicase)
- DHH1 (DExD/H-box ATP-dependent RNA helicase DHH1)
- AIR2 (TRAMP complex RNA-binding subunit)
- PAP2 (non-canonical poly(A) polymerase PAP2)
- SKI2 (SKI complex RNA helicase subunit SKI2)
- BRR2 (ATP-dependent RNA helicase BRR2)
- MTR4 (ATP-dependent RNA helicase MTR4)
- MRH4 (ATP-dependent RNA helicase)
- NAM7 (ATP-dependent RNA helicase NAM7)
- PRP28 (mRNA splicing protein PRP28)
- PRP22 (DEAH-box ATP-dependent RNA helicase PRP22)
- SPP382 (mRNA splicing protein SPP382)
- DBP7 (putative ATP-dependent RNA helicase)
